Organism: Homo sapiens
Source: miEAA, NPInter mature

microRNAs (35):
hsa-miR-103a-2-5p, hsa-miR-106a-3p, hsa-miR-124-3p, hsa-miR-1248, hsa-miR-1257, hsa-miR-1297, hsa-miR-1305, hsa-miR-130a-3p, hsa-miR-130b-3p, hsa-miR-1910-5p, hsa-miR-1972, hsa-miR-203a-3p, hsa-miR-22-3p, hsa-miR-24-2-5p, hsa-miR-26a-2-3p, hsa-miR-26b-3p, hsa-miR-301a-3p, hsa-miR-301b-3p, hsa-miR-3140-3p, hsa-miR-3157-5p, hsa-miR-335-3p, hsa-miR-3666, hsa-miR-4275, hsa-miR-4295, hsa-miR-454-3p,
hsa-miR-488-3p, hsa-miR-491-3p, hsa-miR-498-5p, hsa-miR-502-3p, hsa-miR-506-3p, hsa-miR-532-3p, hsa-miR-573, hsa-miR-586, hsa-miR-619-3p, hsa-miR-654-3p

microRNA set: TSHZ1
